Organism: Homo sapiens
Source: Enrichr library GWAS Catalog 2025
Set type: genes mapped to variants associated with a trait
Resource: https://www.ebi.ac.uk/gwas

Genes (133):
- TYK2 (tyrosine kinase 2)
- STARD6 (StAR related lipid transfer domain containing 6)
- IL23A (interleukin 23 subunit alpha)
- ZFYVE16 (zinc finger FYVE-type containing 16)
- KPLCE (KPRP N-terminal and LCE C-terminal like protein)
- TRIM65 (tripartite motif containing 65)
- SOCS1 (suppressor of cytokine signaling 1)
- LCE3B (late cornified envelope 3B)
- AIM2 (absent in melanoma 2)
- PTPN2 (protein tyrosine phosphatase non-receptor type 2)
- BMAL1 (basic helix-loop-helix ARNT like 1)
- AGK (acylglycerol kinase)
- ILF3 (interleukin enhancer binding factor 3)
- IL13 (interleukin 13)
- RUSC2 (RUN and SH3 domain containing 2)
- AKAP13 (A-kinase anchoring protein 13)
- BBS7 (Bardet-Biedl syndrome 7)
- NOS2 (nitric oxide synthase 2)
- IL4 (interleukin 4)
- MAPKAPK5 (MAPK activated protein kinase 5)
- SLC45A1 (solute carrier family 45 member 1)
- BPTF (bromodomain PHD finger transcription factor)
- CLIC6 (CLIC family member 6)
- KCNH7 (potassium voltage-gated channel subfamily H member 7)
- ETS1 (ETS proto-oncogene 1, transcription factor)
- STAT2 (signal transducer and activator of transcription 2)
- PRDX5 (peroxiredoxin 5)
- CAMK2G (calcium/calmodulin dependent protein kinase II gamma)
- B3GNT2 (UDP-GlcNAc:betaGal beta-1,3-N-acetylglucosaminyltransferase 2)
- LCE3D (late cornified envelope 3D)
- MYPN (myopalladin)
- CAVIN1 (caveolae associated protein 1)
- STAT3 (signal transducer and activator of transcription 3)
- PRM3 (protamine 3)
- CFL1 (cofilin 1)
- LCE3A (late cornified envelope 3A)
- IL31 (interleukin 31)
- RNF114 (ring finger protein 114)
- IFNLR1 (interferon lambda receptor 1)
- NFKBIA (NFKB inhibitor alpha)
- IKBKE (inhibitor of nuclear factor kappa B kinase subunit epsilon)
- KLF13 (KLF transcription factor 13)
- CARD6 (caspase recruitment domain family member 6)
- PTEN (phosphatase and tensin homolog)
- IFIH1 (interferon induced with helicase C domain 1)
- LRRC7 (leucine rich repeat containing 7)
- HLA-B (major histocompatibility complex, class I, B)
- BRAP (BRCA1 associated protein)
- ELMO1 (engulfment and cell motility 1)
- GUCY1A1 (guanylate cyclase 1 soluble subunit alpha 1)
- TRAF3IP2 (TRAF3 interacting protein 2)
- IL23R (interleukin 23 receptor)
- SLC9A8 (solute carrier family 9 member A8)
- OSTN (osteocrin)
- IRF4 (interferon regulatory factor 4)
- PSMA6 (proteasome 20S subunit alpha 6)
- ANXA6 (annexin A6)
- TYRP1 (tyrosinase related protein 1)
- RNF145 (ring finger protein 145)
- ZNF816 (zinc finger protein 816)
- TSC1 (TSC complex subunit 1)
- KPRP (keratinocyte proline rich protein)
- ERAP1 (endoplasmic reticulum aminopeptidase 1)
- HLA-C (major histocompatibility complex, class I, C)
- REL (REL proto-oncogene, NF-kB subunit)
- TAGAP (T cell activation RhoGTPase activating protein)
- FASLG (Fas ligand)
- FUBP1 (far upstream element binding protein 1)
- RPS26 (ribosomal protein S26)
- GSTCD (glutathione S-transferase C-terminal domain containing)
- SON (SON DNA and RNA binding protein)
- TP63 (tumor protein p63)
- LIPK (lipase family member K)
- IL12B (interleukin 12B)
- CHUK (component of inhibitor of nuclear factor kappa B kinase complex)
- SCRN1 (secernin 1)
- SDC4 (syndecan 4)
- CCHCR1 (coiled-coil alpha-helical rod protein 1)
- UBE2L3 (ubiquitin conjugating enzyme E2 L3)
- COG6 (component of oligomeric golgi complex 6)
- TNFAIP3 (TNF alpha induced protein 3)
- ZMIZ1 (zinc finger MIZ-type containing 1)
- EXOC2 (exocyst complex component 2)
- SNAI1 (snail family transcriptional repressor 1)
- IFNAR1 (interferon alpha and beta receptor subunit 1)
- CARM1 (coactivator associated arginine methyltransferase 1)
- ITPRID1 (ITPR interacting domain containing 1)
- TARBP1 (tRNA guanosine 2 -O-methyltransferase TARBP1)
- FBXL19 (F-box and leucine rich repeat protein 19)
- TNIP1 (TNFAIP3 interacting protein 1)
- POU2F3 (POU class 2 homeobox 3)
- MICA (MHC class I polypeptide-related sequence A)
- SYNE2 (spectrin repeat containing nuclear envelope protein 2)
- FOSL1 (FOS like 1, AP-1 transcription factor subunit)
- REV3L (REV3 like, DNA directed polymerase zeta catalytic subunit)
- SPHK2 (sphingosine kinase 2)
- FLT3 (fms related receptor tyrosine kinase 3)
- PRSS53 (serine protease 53)
- TRIM47 (tripartite motif containing 47)
- OSTM1 (osteoclastogenesis associated transmembrane protein 1)
- CD164L2 (CD164 molecule like 2)
- AP5B1 (adaptor related protein complex 5 subunit beta 1)
- RPS6KA4 (ribosomal protein S6 kinase A4)
- STX1B (syntaxin 1B)
- UBAC2 (UBA domain containing 2)
- FIBP (FGF1 intracellular binding protein)
- KLRC4 (killer cell lectin like receptor C4)
- QTRT1 (queuine tRNA-ribosyltransferase catalytic subunit 1)
- XCL1 (X-C motif chemokine ligand 1)
- KLLN (killin, p53 regulated DNA replication inhibitor)
- ALDH2 (aldehyde dehydrogenase 2 family member)
- TNFRSF9 (TNF receptor superfamily member 9)
- CASR (calcium sensing receptor)
- STING1 (stimulator of interferon response cGAMP interactor 1)
- RUNX3 (RUNX family transcription factor 3)
- ZC3H12C (zinc finger CCCH-type containing 12C)
- CARD14 (caspase recruitment domain family member 14)
- ZNF365 (zinc finger protein 365)
- PAK5 (p21 (RAC1) activated kinase 5)
- GPR160 (G protein-coupled receptor 160)
- KLRK1 (killer cell lectin like receptor K1)
- IFNGR2 (interferon gamma receptor 2)
- RIGI (RNA sensor RIG-I)
- SPATA2 (spermatogenesis associated 2)
- KLF4 (KLF transcription factor 4)
- NPPA (natriuretic peptide A)
- LCE3E (late cornified envelope 3E)
- PLCL2 (phospholipase C like 2)
- MBD2 (methyl-CpG binding domain protein 2)
- FUT2 (fucosyltransferase 2 (H blood group))
- GART (phosphoribosylglycinamide formyltransferase, phosphoribosylglycinamide synthetase, phosphoribosylaminoimidazole synthetase)
- RUNX1 (RUNX family transcription factor 1)
- NFKBIZ (NFKB inhibitor zeta)

Set: PSORIASIS
